Organism: Homo sapiens
Source: Harmonizome dataset DGIdb Drug Targets 2026
Set type: drug
Association: protein-drug associations by data aggregation and curation
Measurement: association by data aggregation

Genes (18):
- DRD5 (dopamine receptor D5)
- DRD2 (dopamine receptor D2)
- DRD3 (dopamine receptor D3)
- HTR6 (5-hydroxytryptamine receptor 6)
- DRD4 (dopamine receptor D4)
- DRD1 (dopamine receptor D1)
- ADRA2B (adrenoceptor alpha 2B)
- HTR1D (5-hydroxytryptamine receptor 1D)
- HTR1B (5-hydroxytryptamine receptor 1B)
- HTR2B (5-hydroxytryptamine receptor 2B)
- ADRA2A (adrenoceptor alpha 2A)
- ADRA2C (adrenoceptor alpha 2C)
- HTR2C (5-hydroxytryptamine receptor 2C)
- HTR1A (5-hydroxytryptamine receptor 1A)
- HTR2A (5-hydroxytryptamine receptor 2A)
- VDR (vitamin D receptor)
- EHMT2 (euchromatic histone lysine methyltransferase 2)
- AR (androgen receptor)

Gene list: BROMOCRIPTINE
An indole alkaloid that has formula C32H40BrN5O5. (Chemical Entities of Biological Interest Ontology, CHEBI_3181)
Link: https://dgidb.org/results?searchType=drug&searchTerms=BROMOCRIPTINE
